20713713-TableS1b
Homo sapiens, Harmonizome dataset GeneSigDB Published Gene Signatures

Study: PMID:20713713
Link: http://genesigdb.org/genesigdb/signaturedetail.jsp?signatureId=20713713-TableS1b
Set type: PubMedID
Association: gene-PubMedID associations by PubMedID of publication reporting gene signature
Measurement: association by data aggregation

Genes (84):
DPT, PPM1D, FILIP1L, SRGN, MMP2, LTBP1, IGFBP4, CHN1, XYLT1, GREM1, FADS2, HS3ST2, IGFBP3, DLC1, NECTIN3, PRRX1, COL3A1, CDH11, TRAM2, TNFAIP6, PDGFC, ROR1, TUBA1A, CREB3L1, NRP1,
BIN1, FAP, MLPH, OLFML3, NEBL, CCDC92, UGDH, PTX3, FBLN1, SPOCK1, CDH2, COL5A2, TPM1, MME, COL1A2, FBLN5, STC1, RGS4, KRT81, PLPP3, PTGER2, STARD13, TSHZ1, MMP1, ZBTB38,
CCN2, FSTL1, SEMA5A, COPZ2, ZEB1, NID1, TAGLN, SCCPDH, RGL1, POSTN, LMCD1, VIM, TNS3, PRR16, CYBRD1, DDR2, MYL9, FBN1, WNT5A, TGFB1I1, ENPP2, PMP22, NR2F1, ENOX1, DCN,
HAS2, ECM1, CDKN2C, BGN, THY1, TBX3, LTBP2, DNAJB4, PCOLCE
